centralspindlin complex
Drosophila melanogaster, Gene Ontology annotations

A heterotetrameric protein complex playing a key role in the formation of the central spindle in mitosis. Made up of two molecules each of a mitotic kinesin (ZEN-4 in Caenorhabditis elegans or MKLP1 in mammals) and of two molecules each of a GTPase activating protein (GAP) factor (CYK-4 in Caenorhabditis elegans or MgcRacGAP in mammals).

Identifier: GO:0097149
Parent terms: is a intracellular protein-containing complex; part of mitotic spindle
Aspect: cellular component
Evidence codes: IBA biological aspect of ancestor; IDA direct assay

Genes annotated directly (4):
- nesd (nessun dorma): part of, IDA PMID:21187330
- pav (pavarotti): part of, IDA PMID:21187330
- RacGAP84C (Rac GTPase activating protein at 84C): part of, IBA
- tum (tumbleweed): part of, IDA PMID:21187330; IBA
